DIABETES MELLITUS
Homo sapiens, Enrichr library ClinVar 2025

Set type: genes associated with a disease
Resource: https://www.ncbi.nlm.nih.gov/clinvar/

Genes (33):
ABCC8 AHI1 AKT2 CCR5 CEL ENPP1 GCGR GLIS3 HNF1A HNF1B IL2RA INS INS-IGF2 IRS1 ITPR3 KCNJ11 KLF11 LIPC MAP4K2 NEUROD1 PAX4 PDHX PMM2 PPARG PPP1R3A
RBPJ SLC2A2 SPINK1 SUMO4 TAB2 TH WFS1 ZFP57
